Gene set: eminence
Species: Homo sapiens
Database: Harmonizome dataset GeneRIF Biological Term Annotations
Set type: biological term
Association: gene-biological term associations from literature-supported statements describing functions of genes
Measurement: association by literature curation

Genes (10):
- GNRH1 (gonadotropin releasing hormone 1)
- GJB2 (gap junction protein beta 2)
- ARVCF (ARVCF delta catenin family member)
- RAC1 (Rac family small GTPase 1)
- SOX6 (SRY-box transcription factor 6)
- NPY (neuropeptide Y)
- GH1 (growth hormone 1)
- KISS1R (KISS1 receptor)
- ZEB2 (zinc finger E-box binding homeobox 2)
- DLX2 (distal-less homeobox 2)
